# nicotinate-nucleotide-dimethylbenzimidazole phosphoribosyltransferase activity

Organism: Escherichia coli K-12
Source: Gene Ontology annotations
Aspect: molecular function
Evidence codes: EXP inferred from experiment; IBA biological aspect of ancestor; IEA electronic annotation

Catalysis of the reaction: 5,6-dimethylbenzimidazole + nicotinate D-ribonucleotide = alpha-ribazole 5'-phosphate + H+ + nicotinate.

Genes annotated directly (1):
- cobT (nicotinate-nucleotide--dimethylbenzimidazole phosphoribosyltransferase): enables, EXP PMID:7592411; IEA; IBA

Identifier: GO:0008939
Parent terms: is a pentosyltransferase activity
